GO term: retromer complex binding
Species: Canis lupus familiaris
Database: Gene Ontology annotations
Description: Binding to a retromer complex.
Identifier: GO:1905394
Parent terms: is a protein-containing complex binding
Aspect: molecular function
Evidence codes: IBA biological aspect of ancestor; IEA electronic annotation

Genes annotated directly (1):
- LOC119868814 (WASH complex subunit 2-like): enables, IBA; IEA

Genes annotated directly: enables, IEA (4):
RCSD1 SORT1 TBC1D5 WASHC2C
